Organism: Homo sapiens
Source: Enrichr library DisGeNET
Set type: genes associated with a disease
Resource: https://www.disgenet.org

Genes (55):
- CHIT1 (chitinase 1)
- F5 (coagulation factor V)
- FASLG (Fas ligand)
- ACE (angiotensin I converting enzyme)
- MT2A (metallothionein 2A)
- MMP9 (matrix metallopeptidase 9)
- HSPA2 (heat shock protein family A (Hsp70) member 2)
- THBD (thrombomodulin)
- ETS1 (ETS proto-oncogene 1, transcription factor)
- LPL (lipoprotein lipase)
- ANXA1 (annexin A1)
- LPA (lipoprotein(a))
- CRP (C-reactive protein)
- APOE (apolipoprotein E)
- FABP2 (fatty acid binding protein 2)
- TLR2 (toll like receptor 2)
- HIF1A (hypoxia inducible factor 1 subunit alpha)
- TNFRSF11B (TNF receptor superfamily member 11b)
- TLR4 (toll like receptor 4)
- IL6 (interleukin 6)
- CD74 (CD74 molecule)
- MTHFR (methylenetetrahydrofolate reductase)
- TIMP1 (TIMP metallopeptidase inhibitor 1)
- SLC39A2 (solute carrier family 39 member 2)
- ST8SIA4 (ST8 alpha-N-acetyl-neuraminide alpha-2,8-sialyltransferase 4)
- SPP1 (secreted phosphoprotein 1)
- NPY (neuropeptide Y)
- MMP1 (matrix metallopeptidase 1)
- APOB (apolipoprotein B)
- VEGFA (vascular endothelial growth factor A)
- LIPC (lipase C, hepatic type)
- HMOX1 (heme oxygenase 1)
- IL10 (interleukin 10)
- HABP2 (hyaluronan binding protein 2)
- FABP4 (fatty acid binding protein 4)
- F2 (coagulation factor II, thrombin)
- CD14 (CD14 molecule)
- SETD2 (SET domain containing 2, histone lysine methyltransferase)
- HSPA1A (heat shock protein family A (Hsp70) member 1A)
- CAD (carbamoyl-phosphate synthetase 2, aspartate transcarbamylase, and dihydroorotase)
- REN (renin)
- MMP2 (matrix metallopeptidase 2)
- SACM1L (SAC1 like phosphatidylinositide phosphatase)
- PON1 (paraoxonase 1)
- HP (haptoglobin)
- CCR5 (C-C motif chemokine receptor 5)
- HSPA1B (heat shock protein family A (Hsp70) member 1B)
- MFN2 (mitofusin 2)
- EGF (epidermal growth factor)
- IL4 (interleukin 4)
- IGF1 (insulin like growth factor 1)
- CNP (2',3'-cyclic nucleotide 3' phosphodiesterase)
- MMP3 (matrix metallopeptidase 3)
- VCAM1 (vascular cell adhesion molecule 1)
- F3 (coagulation factor III, tissue factor)

Gene list: Carotid Stenosis
